# mitotic cytokinesis (GO:0000281)

Organism: Mus musculus
Source: miEAA, GO Annotations indirect mature

microRNAs (102):
mmu-let-7b-5p mmu-miR-1195 mmu-miR-1199-5p mmu-miR-124-3p mmu-miR-129-5p mmu-miR-132-3p mmu-miR-136-5p mmu-miR-138-5p mmu-miR-139-5p mmu-miR-141-3p mmu-miR-143-5p mmu-miR-144-3p mmu-miR-145a-5p mmu-miR-148a-3p mmu-miR-15a-5p mmu-miR-17-5p mmu-miR-181a-5p mmu-miR-1894-5p mmu-miR-1896 mmu-miR-190a-5p mmu-miR-194-5p mmu-miR-1946a mmu-miR-1946b mmu-miR-1958 mmu-miR-19b-3p
mmu-miR-200a-3p mmu-miR-204-5p mmu-miR-212-3p mmu-miR-223-3p mmu-miR-24-3p mmu-miR-26a-5p mmu-miR-290a-5p mmu-miR-292a-5p mmu-miR-297a-5p mmu-miR-298-5p mmu-miR-301b-3p mmu-miR-3076-3p mmu-miR-3079-5p mmu-miR-3082-5p mmu-miR-3089-5p mmu-miR-30e-5p mmu-miR-3106-5p mmu-miR-324-3p mmu-miR-326-3p mmu-miR-329-3p mmu-miR-330-5p mmu-miR-335-3p mmu-miR-340-5p mmu-miR-344d-3p mmu-miR-344e-3p
mmu-miR-3473c mmu-miR-3473d mmu-miR-34a-5p mmu-miR-34b-5p mmu-miR-34c-5p mmu-miR-362-3p mmu-miR-362-5p mmu-miR-363-5p mmu-miR-377-3p mmu-miR-380-3p mmu-miR-383-5p mmu-miR-410-3p mmu-miR-425-5p mmu-miR-449a-5p mmu-miR-449b mmu-miR-449c-5p mmu-miR-452-3p mmu-miR-466f-3p mmu-miR-466i-3p mmu-miR-466l-3p mmu-miR-466m-3p mmu-miR-466o-3p mmu-miR-466q mmu-miR-467f mmu-miR-494-3p
mmu-miR-5101 mmu-miR-511-3p mmu-miR-511-5p mmu-miR-5113 mmu-miR-5119 mmu-miR-5135 mmu-miR-532-5p mmu-miR-541-5p mmu-miR-546 mmu-miR-582-5p mmu-miR-665-3p mmu-miR-666-3p mmu-miR-668-3p mmu-miR-669c-3p mmu-miR-669f-3p mmu-miR-674-5p mmu-miR-677-5p mmu-miR-692 mmu-miR-703 mmu-miR-706 mmu-miR-709 mmu-miR-758-3p mmu-miR-759 mmu-miR-7b-5p mmu-miR-804
mmu-miR-876-5p mmu-miR-9-5p
